Organism: Saccharomyces cerevisiae S288C
Source: Saccharomyces Genome Database phenotype annotations

Genes whose perturbation gives this phenotype (16):
- TOF2 (Tof2p): null, homozygous diploid PMID:20007368
- YAP1802 (Yap1802p): null, homozygous diploid PMID:20007368
- IZH4 (Izh4p): null, homozygous diploid PMID:20007368
- PAR32 (Par32p): null, homozygous diploid PMID:20007368
- UPS1 (Ups1p): null, homozygous diploid PMID:20007368
- YNL011C (uncharacterized protein): null, homozygous diploid PMID:20007368
- CUE3 (Cue3p): null, homozygous diploid PMID:20007368
- MCH1 (Mch1p): null, homozygous diploid PMID:20007368
- FLC3 (putative flavin adenine dinucleotide transporter): null, homozygous diploid PMID:20007368
- PCL8 (Pcl8p): null, homozygous diploid PMID:20007368
- TMA7 (Tma7p): null, homozygous diploid PMID:20007368
- YMR187C (uncharacterized protein): null, homozygous diploid PMID:20007368
- ICT1 (lysophosphatidic acid acyltransferase ICT1): null, homozygous diploid PMID:20007368
- PBA1 (Pba1p): null, homozygous diploid PMID:20007368
- SPO13 (Spo13p): null, homozygous diploid PMID:20007368
- PDR3 (drug-responsive transcription factor PDR3): gain of function, classical genetics, glycerol (4%) PMID:3329042; reduction of function, classical genetics, glycerol (4%) PMID:3329042

Phenotype: resistance to chemicals: increased (chloramphenicol)
Parent terms: is a resistance to chemicals: increased
